# FOXP1 (forkhead box P1)

Organism: Homo sapiens
Source: ChEA3 tissue library, colon
Content: genes co-expressed with the factor in samples of this tissue

Co-expressed genes (300):
SLC25A48, RNF168, HEPACAM, NEUROD1, ZNF626, LRRC69, SYNE1, APOOL, PCDHGA10, ZNF268, ATAD3C, CNNM2, SCYL3, SCRG1, CCDC144BP, NABP1, SHOX, GBP1P1, DNMT3A, RP11-484L7.1, DOCK7, ARHGEF9, PRDM5, SPATA17, ZNF611,
LCMT2, PLEKHA3, RP11-38O23.4, ZNF675, RP11-217O12.1, BTBD7P1, TTC39B, LMOD3, PLEKHA5, CACNA1A, GPR26, RP11-24B13.2, ZNF333, PLD5, NEGR1, SLITRK5, SLC1A6, SLC24A2, ZNF814, CFLAR, NCALD, ZNF429, ZNF493, PDE4DIP, ZNF568,
LGI1, LCLAT1, RIC3, PPM1K, VWA5B1, CEP43, AC083899.1, RP11-451G4.2, PINLYP, RBM22P2, NUBPL, SNTG1, PXMP4, KIN, USP8, ZNF546, GLB1L3, ZNF774, SPATA6L, PDE11A, SLFN12L, ANKRD30B, EFHC1, TEX35, TCEANC2,
RRN3P3, ZNF880, TCAF2, ZNF667, ZNF280D, FGF12, MYO15A, PCDH15, CNDP1, EML6, KLF8, ZNF835, MCF2L2, PABPC1P11, ZNF813, ZNF43, ZKSCAN3, ZNF225, SLC7A14, ZNF826P, ZFP14, YWHAQP5, ALG11, CFAP251, CYB5R4,
TOGARAM2, MAGI2, RBMS3, ZNF233, FBXO15, TRMT9B, FYB2, SLC2A4, LUZP2, POU5F2, TBC1D7, DRC8, ZNF284, PCBD2, NOX5, DMAC2L, TTC28, RPS4XP5, MBD5, ZNF891, MDM4, PKD1L2, CRYBB2P1, WHAMMP2, RP11-597G23.1,
LCTL, PCDH9, RP11-583F2.1, CFAP299, ANKRD7, ASPA, SYT14, SDCCAG8, CARF, RP11-454F8.2, AP003068.18, CHST12, RPS6KA6, DNAH7, SFT2D3, PTGR3, LINC02898, CCDC144A, CFAP221, ERVW-1, PCDHA4, SPTLC3, RP5-1000K24.2, PPP5D1P, SZT2,
L3MBTL4, TMEM78, CNR2, ENPP6, ZNF716, RP5-961K14.2, APOL4, CCL16, ZNF542P, PDILT, RP11-820K3.3, ZNF471, ZNF527, RP1-217P22.2, CYP1A2, ZNF480, OR4A49P, ZIK1P1, UNC45B, ZNF385D, ZNF99, SLC19A4P, CEP126, ZNF780A, LRRC2,
CDK4P1, NFX1, KIF6, PRND, PGBD4, ADCY2, CCDC30, SSTR2, ZNF681, ZYG11A, C2CD3, CADM2, SLC25A45, ABCA9, SCAND2P, PCDHB16, MTRFR, RP11-386I23.1, RP11-358L22.2, CFAP69, FGF13, SLC30A4, EFCAB6, XKR5, CDH18,
CTCFL, AOX2P, AP006285.1, AP006285.2, AMER2, PHC3, LRRC74B, NTRK3, CLLU1, RP11-484L7.2, TMEM213, NANOG, KLRD1, ZFP42, PIGB, CPAMD8, GRM6, PRR27, KIR3DX1, SV2B, SPATA31A7, RAB12, KCNH5, CYP17A1, NXNL2,
RP11-354K4.1, GALR1, CRPPA, SLC36A3, ALG14, ZFP82, NEK5, RFTN2, WNT2B, CLN5, TECRL, MOBP, CFAP107, NR6A1, GRIK2, ZDHHC15, AKR1B15, MTCO3P21, AOX3P, ZNF677, RILPL1, ZC3H11D, OPRM1, GPR137C, GYG2P1,
KCNA7, ACTG1P9, UNC13C, ACOT11, MITD1, TRPM8, CTD-2554C21.2, CTD-2062F14.2, SPATA4, KARS1P3, BSND, FAM47E, MGAT4C, SRARP, ZNF382, MDS2, IL23R, ZNF419, AARD, TIGD1, AC063976.7, C12orf60, FAM228B, CASP14, C2orf81,
ZNF486, RP11-809N15.3, CYB5R5, TRAPPC3L, PGBD2, TCTN1, HNRNPA1P54, SRGAP1, ETFBKMT, TCF23, RP11-606M12.1, RGR, ZNF85, RP5-859M6.1, GLIPR1L2, PATE2, HOOK3, MARCKSL1P2, ORC6, HIF3A, CD300LD, ASB15, MORN3, ZNF285, TPRXL
